GO term: insulin-like growth factor binding
Species: Sus scrofa
Database: Gene Ontology annotations
Description: Binding to an insulin-like growth factor, any member of a group of polypeptides that are structurally homologous to insulin and share many of its biological activities, but are immunologically distinct from it.
Identifier: GO:0005520
Synonyms: IGF binding
Parent terms: is a growth factor binding
Child terms with annotated genes: insulin-like growth factor I binding (7); insulin-like growth factor II binding (6)
Aspect: molecular function
Evidence codes: IBA biological aspect of ancestor; IEA electronic annotation

Genes annotated directly (1):
- IGF2R (insulin like growth factor 2 receptor): enables, IBA; IEA

Genes annotated directly: enables, IEA (9):
IGFBP6, IGFBP5, IGFBP1, IGFBPL1, IGFBP7, KAZALD1, IGFBP4, IGFBP3, IGFBP2

Further genes annotated to more specific terms (2):
ITGAV, ITGB3
